GO term: protein folding in endoplasmic reticulum
Species: Aspergillus nidulans FGSC A4
Database: Gene Ontology annotations
Description: A protein folding process that takes place in the endoplasmic reticulum (ER). Secreted, plasma membrane and organelle proteins are folded in the ER, assisted by chaperones and foldases (protein disulphide isomerases), and additional factors required for optimal folding (ATP, Ca2+ and an oxidizing environment to allow disulfide bond formation).
Identifier: GO:0034975
Synonyms: oxidative protein folding; protein folding in ER
Parent terms: is a protein folding
Aspect: biological process
Evidence codes: IBA biological aspect of ancestor; IEA electronic annotation

Genes annotated directly (3):
- ANIA_03463 (DnaJ and TPR domain protein): involved in, IBA
- ANIA_01510 (ER oxidoreductin): involved in, IBA; IEA
- ANIA_06170 (putative DnaJ domain protein): involved in, IBA
